ZNF44 (zinc finger protein 44)
Homo sapiens, ChEA3 tissue library, innate immunity

Content: genes co-expressed with the factor in samples of this tissue

Co-expressed genes (300):
SLC30A8, RPL23AP66, MORC1, HNRNPA1P15, ZNF123P, ZNF19, PLN, AC009237.8, TMEM225, TDRD15, RNF207, RP11-392O18.2, RP11-639F1.3, RP11-248J23.7, RP11-152C15.1, RP11-401E9.3, CTD-2311M21.2, CBLL2, RP11-548H18.2, CRB3, AC069063.2, RP11-239C9.1, IGLV1-44, AC004076.7, RP11-708L7.9,
MAGEA8, RP11-624D20.1, RBPJP6, RP11-349G13.3, MRPL49P1, NDUFA5P11, RP11-116B19.2, RP11-641C17.3, RP11-180P8.5, RPL34P22, ELMO2P1, RP11-1006G14.3, COX6CP17, SNRPGP5, MRPS18BP2, OSTCP8, OR7E102P, AC008427.2, GTSF1L, BDP1P, RP11-763B22.11, LINGO4, RP11-536P16.5, RP11-479O9.3, CTD-2562G15.2,
EIF4EP1, RP11-417N10.3, RP11-54F2.1, ZNF80, NAP1L4P1, RP11-298C3.2, RP1-300I2.2, RP11-48B14.1, LDHC, RP11-758G22.2, TUFMP1, RP11-1275J23.3, ZNHIT3, AP1B1P1, AC079248.1, OLA1P3, CTD-2651B20.5, RP5-1099D15.1, VWA3B, HMGN2P31, AC092610.12, SIRT5, MYOZ3, ERN2, C12orf43,
ZNF573, LCN15, RP11-665C16.1, RPS3AP33, CRIPTO3, MYOM3, L3HYPDH, ODCP, MTRFR, ZNF844, KRT8P15, TTC41P, LL0XNC01-221F2.2, CNBD2, PTPN3, BPIFC, RP11-137N23.1, ABRA, PPIAP16, ZNF350, MTCO1P51, RP11-317N8.4, ENPP7P2, SCFD1, BCO2,
AC006539.2, ZNF670-ZNF695, METTL15, IYD, TBCK, ZNF788P, AC069513.1, CDC20B, GDNF, AMD1P4, RP11-455G16.1, SLFN12L, MRAP, RFTN1P1, RP11-506B6.7, RP11-55J15.2, SLC25A45, ATP5PDP4, TRAJ60, AC016753.1, TBC1D32, TLCD4-RWDD3, C4orf17, OSTCP1, CDH3,
TMC2, KLKP1, ZNF808, LCTL, BCAS3, RP11-40C6.2, FAM227B, FBXO24, CFAP57, LA16C-13E4.3, ASPA, RP11-809N8.5, ZNF486, AL023806.1, RP11-548K12.6, PPP5D1P, RP11-408I18.9, GRK6P1, SBSPON, NPFFR2, ZNF791, TMEM87A, ARHGAP28, RP3-348I23.3, ZFR2,
TAC4, POF1B, CC2D2B, RP11-644F5.10, ZNF681, WTIP, SLC35F4, RP11-122L4.2, DPPA3, TPRKBP2, CPN2, UNC80, TMEM182, RP11-484D2.3, ZNF519, RP11-267J23.4, SERBP1P1, RP1L1, ACTR3C, RP11-359H3.1, C9orf153, P2RY8, RPL7P6, RP11-588L15.1, DUTP1,
MAK, FAM74A4, AL022344.2, FAM25BP, HSPBAP1, C13orf42, RP11-130L8.3, MARK2P8, GTPBP8, MYNN, ANKRD20A19P, TRAPPC3L, RP11-219G10.1, ITFG2, RP11-435F17.3, FAM47E, HMGN1P15, MAGEB3, KRT8P33, GIMAP3P, ENPP7P14, RP11-4K3__A.3, AC124914.3, PKD1L2, GADL1,
NDUFB4P2, CTD-2206G10.2, WFDC11, AC090804.1, RP11-502F1.2, RGS21, VMAC, LGALS13, KIF6, RHEBP3, AC074019.2, BOLA3P4, REG3G, NDUFA3P3, KRT6C, CYP4F9P, KRT18P55, AC007967.2, RP11-83M16.3, ARL2BPP10, HMGB1P48, RP11-521D12.4, GOLGA2P5, TECTA, MGAT2P2,
RP11-265B8.5, MGAT2P1, RP11-82O19.2, RP1-182O16.2, RP11-481K16.2, RP11-48O20.5, SPTLC3, PWWP2AP1, CBX3P4, THAP12P7, GALR1, KANSL2, GOLGA2P4, HMGB1P37, DYNAP, AC093063.2, GAGE2E, GTF2IP7, ZNF429, EFCAB5, ZNF542P, UNC13C, ACTP1, ATXN3, REXO1L6P,
CRYZL1, ZNF224, REXO1L12P, ANKRD44, PTCHD1, MRLN, MISP, PUS7L, TPD52L1, LINS1, GAPDHP25, S100A11P1, WHAMMP3, AC009022.1, TFF2, RP11-848P1.9, SPHAR, KLRD1, CCDC122, NRN1L, RP11-308D16.2, RP11-638I2.10, NACAP2, RP11-153I24.5, IQCH,
RPS4XP8, CCN6, C19orf73, ACSM2A, ADGRF3, AGBL4, EEFSEC, PRDM14, ZNF383, HSD17B2, ELOA3DP, CFAP69, L1TD1, DND1P1, ZNF253, NOS1, GPLD1, RPS13P2, C2orf81, CYP4F11, ESRRG, GUSBP1, CCDC169, DENND2C, WRAP53
